Organism: Xenopus tropicalis
Source: Gene Ontology annotations
Aspect: molecular function
Evidence codes: IEA electronic annotation; ISS sequence or structural similarity

Genes annotated directly (1):
- nat16: enables, IEA; ISS

GO term: L-histidine N-acetyltransferase activity
Catalysis of the reaction: L-histidine + acetyl-CoA = N(alpha)-acetyl-L-histidine + CoA + H+.
Identifier: GO:0047981
Synonyms: histidine N-acetyltransferase activity
Parent terms: is a L-amino-acid N-acetyltransferase activity
